PRAF2 (Homo sapiens): relations recorded in MSigDB transcription factor motif sets

PRAF2 has its expression controlled by ATP12A; STAT1; ZIC1.